GO term: dTDP biosynthetic process
Species: Homo sapiens
Database: Gene Ontology annotations
Description: The chemical reactions and pathways resulting in the formation of dTDP, deoxyribosylthymine diphosphate (2'-deoxyribosylthymine5'-diphosphate).
Identifier: GO:0006233
Synonyms: dTDP anabolism; dTDP biosynthesis; dTDP formation; dTDP synthesis
Parent terms: is a pyrimidine deoxyribonucleoside diphosphate biosynthetic process; is a pyrimidine deoxyribonucleotide biosynthetic process; is a dTDP metabolic process
Aspect: biological process
Evidence codes: IBA biological aspect of ancestor; IDA direct assay; IEA electronic annotation

Genes annotated directly (2):
- CMPK2 (cytidine/uridine monophosphate kinase 2): involved in, IBA; IEA
- DTYMK (deoxythymidylate kinase): involved in, IDA PMID:12614151; IEA; IBA
